Compound: Voacangine
Species: Homo sapiens
Database: DSigDB
Evidence: ChEMBL activity

Targets (2):
- TRPA1 (transient receptor potential cation channel subfamily A member 1)
- TRPV1 (transient receptor potential cation channel subfamily V member 1)
